hsa-miR-548ak
Homo sapiens, DIANA-TarBase v9

Targets supported by PAR-CLIP (130):
SLX4IP, MBNL3, MARCHF6, NUP54, ATP11B, WIZ, PPP1R12B, ATRN, AUTS2, ATXN7L1, SAMD8, HIF1A, DCP1A, ZHX1, HNF4G, PSMB5, TNPO1, RPS4Y1, AGO1, FAM76A, BTBD7, S1PR1, BACH1, NF1, STAT1,
EIF3A, KLHL5, ARMCX2, CARD8, PCM1, SMAD5, ELK4, VEZF1, VHL, MYO18A, SMG7, TRERF1, CHD9, DR1, CELF6, MED31, PPM1B, AEBP2, RPRD1A, FNDC3A, TRPS1, NFYC, ZRANB2, EEA1, STK38,
TMEM245, DDHD2, LATS1, SECISBP2L, PRR12, PRPF8, ARHGAP12, MADD, PPP1R27, PPP1R18, NR3C1, SMC6, PPM1A, ZBTB34, LATS2, AVL9, SLC15A4, PIK3C2A, SHOC2, DYNC1LI2, ZBTB20, CPEB4, CREBRF, XPNPEP3, RDX,
TTBK2, CCND2, UBE4A, BRWD1, SLC7A11, PEG10, AKAP17A, ZNF148, PTBP3, MARCHF7, CBL, CREB3L2, TAB2, DNAJB4, ST3GAL2, FBXL4, TMEM33, HIVEP2, UBE2D1, DNM1L, FMR1, NSD1, PFN1, RPS6KA3, RCOR1,
ADNP2, FAM111B, PPIL4, INTS6, MAFK, E2F7, CPSF7, GABPB1, ACACA, KSR1, ETF1, FLI1, FOXG1, WDR4, RICTOR, PPIP5K2, MEX3C, UBE2W, IL7, MIER3, TP53INP1, DUSP7, BAZ2B, QKI, KIF5B,
SERTAD2, KDELR2, IL2RB, POU2F1, RASA1
